# L-asparagine catabolic process

Organism: Escherichia coli K-12
Source: Gene Ontology annotations
Aspect: biological process
Evidence codes: IBA biological aspect of ancestor

The chemical reactions and pathways resulting in the breakdown of L-asparagine.

Genes annotated directly (1):
- ansB (L-asparaginase 2): involved in, IBA

Identifier: GO:0006530
Synonyms: asparagine breakdown; asparagine catabolism; asparagine degradation
Parent terms: is a amino acid catabolic process; is a proteinogenic amino acid catabolic process
